hindlimb paresis
Mus musculus, Mouse Genome Informatics, Mammalian Phenotype annotations of single-gene genotypes

mild loss of strength in one or both of the hindlimbs

Identifier: MP:0031204
Synonyms: hind limb paresis; hind limb weakness; hindlimb weakness; leg weakness
Parent terms: is a paresis
Child terms with annotated genes: paraparesis (36)

Genes whose perturbation gives this phenotype (7):
- Cln6 (ceroid-lipofuscinosis, neuronal 6): Cln6<nclf>/Cln6<nclf> PMID:9600738
- Ubap1 (ubiquitin-associated protein 1): Ubap1<em1Yta>/Ubap1<+> PMID:35962060
- Lama2 (laminin, alpha 2): Lama2<dy-7J>/Lama2<dy-7J> PMID:18430779
- Ncor2 (nuclear receptor co-repressor 2): Ncor2<tm1Rev>/Ncor2<tm1Rev> PMID:24191050
- Atp7a (ATPase, copper transporting, alpha polypeptide): Atp7a<Mo-ms>/Y
- Lx (luxate): Lx/Lx PMID:24539709
- Ndrg1 (N-myc downstream regulated gene 1): Ndrg1<em1Lxli>/Ndrg1<em1Lxli> PMID:35708320

Further genes annotated to more specific terms (35):
Agrn, Agtpbp1, Arhgap10, Cfap276, Chkb, Clcn1, Ctsf, Eef1a2, Gabpb1, Galc, Gria2, Ighmbp2, inad, Lamc1, Lrrc8a, Ltn1, Lyst, Mapt, Met, Morc2a, nad, nma, nmf419, pl, Plaa,
Plp1, Psap, Qki, Scn8a, Slc12a6, Smn1, Spart, Sptbn4, Syne1, Usp14
